Organism: Homo sapiens
Source: Enrichr library Jensen COMPARTMENTS
Set type: proteins located in a subcellular compartment
Resource: http://compartments.jensenlab.org/

Genes (281):
ABCA7, ABCB1, ABCB4, ABCC2, ABCC6, ABCG5, ABCG8, ACY3, ADAM17, ADGRG2, ADRB2, AHCYL1, AJAP1, AKAP7, AKR1A1, AMN, AMOTL1, AMOTL2, ANK2, ANO1, ANXA1, ANXA13, AP2A1, AQP1, AQP2,
AQP5, AQP6, ARHGEF18, ATP1A1, ATP1B1, ATP1B2, ATP2B1, ATP2B2, ATP6V0A4, ATP6V0D1, ATP6V0D2, ATP6V1A, ATP6V1B1, ATP6V1E1, ATP8B1, BMPR2, BST2, C1QTNF5, C3W5P5, CA4, CACNB3, CAV1, CBLIF, CD300LG, CD34,
CD36, CD9, CDC50A, CDH2, CDHR2, CDHR5, CEACAM1, CFAP126, CFTR, CIB1, CLCA4, CLDN1, CLDN4, CNTFR, CPO, CRB1, CRB3, CRIPTO, CSPG4, CUBN, CYBA, CYP4A11, CYP4F12, CYP4F2, DLL1,
DPEP1, DPP4, DRAM2, DSG1, DSG2, DSTYK, DUOX1, DUOX2, EGFR, EMP2, ENPEP, EPCAM, EPS15, ERBB2, ERBB3, EXOC1, EZR, F2RL2, FN1, FOLR1, FZD3, FZD6, GJA1, GJB6, GNAS,
GNAT1, GNAT3, GPIHBP1, GPR143, HPN, HSP90AA1, HSP90AB1, HYAL2, IGFBP2, IGSF5, IL6R, ITPK1, JAG1, KCNA1, KCNA5, KCNC2, KCNE1, KCNE4, KCNK1, KCNK2, KCNMA1, KISS1, KL, KNCN, LCT,
LHFPL5, LRP2, LZTS1, MAL, MARVELD2, MFRP, MGAM, MIP, MLC1, MPDZ, MREG, MSN, MTCL1, MTDH, MUC1, MUC13, MUC17, MUC20, MUC3A, MYO1A, MYO7A, NAALADL1, NHERF1, NHERF2, NHS,
NOD1, NOTCH1, NOX4, NPC1L1, NRG1, OCLN, OSMR, OTOA, OTOG, OXTR, P2RX2, P2RY1, P2RY4, P2RY6, PARD6B, PATJ, PDE4D, PDGFRB, PDZK1, PFKM, PIP, PKHD1, PLB1, PLD1, PLET1,
PODXL, PRKAA1, PRKCI, PRKCZ, PRKG2, PROM1, PROM2, PSEN2, PTEN, PTH1R, PTK2, PTPRO, RAB17, RAB27A, RAB27B, RAPGEF2, RAPGEF6, RDX, RHCG, S100G, SCNN1A, SCNN1B, SCNN1G, SHANK2, SHROOM2,
SHROOM3, SHROOM4, SI, SIPA1L3, SLC10A2, SLC11A2, SLC12A1, SLC12A2, SLC12A3, SLC14A2, SLC17A3, SLC17A4, SLC19A1, SLC1A1, SLC22A11, SLC22A12, SLC22A13, SLC22A4, SLC22A5, SLC23A1, SLC23A2, SLC26A3, SLC26A4, SLC26A6, SLC26A9,
SLC29A1, SLC29A4, SLC2A1, SLC2A2, SLC2A5, SLC2A9, SLC30A5, SLC34A1, SLC34A2, SLC34A3, SLC39A4, SLC3A2, SLC46A1, SLC4A2, SLC4A5, SLC4A7, SLC52A3, SLC5A1, SLC5A12, SLC5A8, SLC60A2, SLC67A1, SLC6A20, SLC7A5, SLC7A9,
SLC9A1, SLC9A3, SLC9A4, SORBS2, SPTBN2, STC1, STK26, STK39, STX3, STXBP2, STXBP3, TCIRG1, TEK, TF, THY1, TJP1, TLR9, TMEM114, TMEM235, TNIK, TRPM6, TRPV4, TRPV5, UMOD, UPK1A,
UPK1B, UPK2, UPK3A, USH2A, VAMP3, VANGL2

Gene set: Apical plasma membrane
